phospholipid transport
Caenorhabditis elegans, Gene Ontology annotations

The directed movement of phospholipids into, out of or within a cell, or between cells, by means of some agent such as a transporter or pore. Phospholipids are any lipids containing phosphoric acid as a mono- or diester.

Identifier: GO:0015914
Parent terms: is a lipid transport; is a organophosphate ester transport
Child terms with annotated genes: aminophospholipid transport (1); phospholipid efflux (1); phospholipid translocation (21); ceramide 1-phosphate transport (3)
Aspect: biological process
Evidence codes: IBA biological aspect of ancestor; IEA electronic annotation; IMP mutant phenotype

Genes annotated directly (4):
- num-1 (Numb-related protein 1;PID domain-containing protein): involved in, IMP PMID:21917090
- prel-1 (PRELI/MSF1 domain-containing protein): involved in, IBA
- prel-3 (PRELI/MSF1 domain-containing protein): involved in, IBA
- tat-1 (Phospholipid-transporting ATPase tat-1): involved in, IMP PMID:21917090; IEA

Genes annotated directly: involved in, IEA (11):
tat-5 vps-13A vps-13D tat-6 tat-4 dsc-4 Y54F10AR.1 tat-2 pitp-1 tat-3 Y71G12B.17

Further genes annotated to more specific terms (20):
- scrm-4 (Phospholipid scramblase)
- K08E4.2 (Glycolipid transfer protein domain-containing protein)
- scrm-7 (Phospholipid scramblase)
- T19A6.1 (PQ-loop repeat-containing protein 1)
- scrm-1 (Phospholipid scramblase)
- ced-8 (Cell death abnormality protein 8)
- atg-9 (Autophagy-related protein 9)
- tag-296 (Glycolipid transfer protein domain-containing protein)
- ced-7 (ABC transporter ced-7;ABC transporter domain-containing protein)
- chat-1 (CDC50 family protein chat-1)
- Y82E9BR.14 (Glycolipid transfer protein domain-containing protein)
- cdc-50.B (Cell cycle control protein 50A)
- scrm-5 (Phospholipid scramblase)
- epg-3 (Ectopic P granules protein 3;Transmembrane protein 49)
- scrm-6 (Phospholipid scramblase)
- scrm-2 (Phospholipid scramblase)
- W03G11.2 (uncharacterized protein)
- scrm-3 (Phospholipid scramblase)
- scrm-8 (Phospholipid scramblase)
- ttr-52 (Transthyretin-like protein 52)
